Organism: Homo sapiens
Source: Enrichr library Rummagene signatures
Set type: gene sets mined from supplementary tables of open-access papers
Resource: https://rummagene.com/

Labelled up (49):
ABCC9, ACSL1, ADAMTS1, ADAMTS2, ADAMTS5, AHNAK2, ARRDC4, C1QTNF6, CTSB, DPP4, DSEL, EFHD1, EMILIN2, EPS8, GALNT15, GLB1L2, HOMER1, HTRA1, INSR, KLF6, MAP1B, MAP3K5, MCC, MFGE8, MGST1,
NFIL3, NID1, NNMT, NPR1, OLFML2B, PCBP3, PCDH19, PEMT, PGRMC2, PIK3R1, PLIN2, PMP22, PPP1CB, RPS6KA2, SERPINE1, SESTD1, SLC41A2, SPON2, SRPX, SST, TSKU, TXNIP, ULK4, UPP1

Gene set: PMC7299312-pgen.1008601.s013.xlsx-UP P4 NUP Endo I Endo IV-Unnamed 2
Study: PMC7299312
